Organism: Homo sapiens
Source: DISEASES (Jensen lab), knowledge channel; confidence from 1 to 5

Genes annotated directly: confidence 5, MedlinePlus | confidence 4, UniProtKB-KW (59):
- ACTC1 (actin alpha cardiac muscle 1)
- ACTN2 (actinin alpha 2)
- AKAP9 (A-kinase anchoring protein 9)
- BAG3 (BAG cochaperone 3)
- BAG5 (BAG cochaperone 5)
- CALM1 (calmodulin 1)
- CALM2 (calmodulin 2)
- CALR3 (calreticulin 3)
- CAV3 (caveolin 3)
- CSRP3 (cysteine and glycine rich protein 3)
- CTNNA3 (catenin alpha 3)
- DES (desmin)
- DMD (dystrophin)
- DSC2 (desmocollin 2)
- DSG2 (desmoglein 2)
- DSP (desmoplakin)
- DTNA (dystrobrevin alpha)
- FLII (FLII actin remodeling protein)
- FLNC (filamin C)
- JPH2 (junctophilin 2)
- JUP (junction plakoglobin)
- KCNE1 (potassium voltage-gated channel subfamily E regulatory subunit 1)
- KCNH2 (potassium voltage-gated channel subfamily H member 2)
- KCNJ2 (potassium inwardly rectifying channel subfamily J member 2)
- KCNJ5 (potassium inwardly rectifying channel subfamily J member 5)
- KCNQ1 (potassium voltage-gated channel subfamily Q member 1)
- LDB3 (LIM domain binding 3)
- LMNA (lamin A/C)
- LMOD2 (leiomodin 2)
- MIB1 (MIB E3 ubiquitin protein ligase 1)
- MYBPC3 (myosin binding protein C3)
- MYH7 (myosin heavy chain 7)
- MYL2 (myosin light chain 2)
- MYL3 (myosin light chain 3)
- MYOZ2 (myozenin 2)
- MYZAP (myocardial zonula adherens protein)
- NEXN (nexilin F-actin binding protein)
- PKP2 (plakophilin 2)
- PLN (phospholamban)
- PRDM16 (PR/SET domain 16)
- PRKAG2 (protein kinase AMP-activated non-catalytic subunit gamma 2)
- RBM20 (RNA binding motif protein 20)
- RPL3L (ribosomal protein L3 like)
- RYR2 (ryanodine receptor 2)
- SCN4B (sodium voltage-gated channel beta subunit 4)
- SCN5A (sodium voltage-gated channel alpha subunit 5)
- SNTA1 (syntrophin alpha 1)
- TAFAZZIN (tafazzin, phospholipid-lysophospholipid transacylase)
- TBX20 (T-box transcription factor 20)
- TCAP (titin-cap)
- TGFB3 (transforming growth factor beta 3)
- TMEM43 (transmembrane protein 43)
- TNNC1 (troponin C1, slow skeletal and cardiac type)
- TNNI3 (troponin I3, cardiac type)
- TNNI3K (TNNI3 interacting kinase)
- TNNT2 (troponin T2, cardiac type)
- TPM1 (tropomyosin 1)
- TTN (titin)
- VCL (vinculin)

Genes annotated directly: confidence 4, UniProtKB-KW (63):
BRAF, GTPBP3, TBX5, OPA1, PSEN2, GET3, FNIP1, ZFPM2, SGCD, CAP2, KLHL24, SLC25A4, CALM3, MYO6, ACADVL, ANK2, MYH6, SHMT2, GJA5, SCO2, CORIN, RAF1, RRAGC, KCNE2, NDUFB11,
SLC6A6, MAP2K1, VEZF1, MT-CYB, MYLK2, DNAJC19, FKRP, SDHA, TSFM, GATAD1, ALPK3, RNF220, MT-ATP8, EMD, CDH2, EYA4, MYPN, MTO1, GATA4, PSEN1, CRYAB, FKTN, KRAS, RRAGD, PPP1R13L,
MAP2K2, GRM7, FHOD3, LAMA4, AGK, CACNA1C, NPPA, PPCS, AARS2, ABCC9, KIF20A, MT-ATP6, TMPO

Genes annotated directly: confidence 5, MedlinePlus (5):
- HCN4 (hyperpolarization activated cyclic nucleotide gated potassium channel 4)
- MYLK3 (myosin light chain kinase 3)
- NRAP (nebulin related anchoring protein)
- PLEKHM2 (pleckstrin homology and RUN domain containing M2)
- PPA2 (inorganic pyrophosphatase 2)

Term: ICD10:I43
